Organism: Homo sapiens
Source: miEAA, NPInter mature

microRNAs (261):
hsa-miR-1-3p, hsa-miR-100-3p, hsa-miR-103a-2-5p, hsa-miR-105-3p, hsa-miR-106a-3p, hsa-miR-106b-3p, hsa-miR-10a-3p, hsa-miR-10b-3p, hsa-miR-1178-3p, hsa-miR-1200, hsa-miR-122-3p, hsa-miR-1224-3p, hsa-miR-1228-3p, hsa-miR-1233-3p, hsa-miR-1237-3p, hsa-miR-1243, hsa-miR-1252-5p, hsa-miR-1257, hsa-miR-1271-3p, hsa-miR-1279, hsa-miR-128-3p, hsa-miR-1283, hsa-miR-129-1-3p, hsa-miR-129-2-3p, hsa-miR-129-5p,
hsa-miR-1306-3p, hsa-miR-130a-3p, hsa-miR-132-3p, hsa-miR-1322, hsa-miR-1323, hsa-miR-134-5p, hsa-miR-137-3p, hsa-miR-138-2-3p, hsa-miR-139-3p, hsa-miR-141-3p, hsa-miR-143-3p, hsa-miR-144-3p, hsa-miR-151a-3p, hsa-miR-151b, hsa-miR-152-3p, hsa-miR-15b-5p, hsa-miR-16-1-3p, hsa-miR-17-3p, hsa-miR-181b-5p, hsa-miR-181d-5p, hsa-miR-182-3p, hsa-miR-183-3p, hsa-miR-185-3p, hsa-miR-186-3p, hsa-miR-187-3p,
hsa-miR-188-3p, hsa-miR-194-3p, hsa-miR-195-3p, hsa-miR-196a-3p, hsa-miR-196b-3p, hsa-miR-19a-3p, hsa-miR-19b-1-5p, hsa-miR-200a-3p, hsa-miR-200a-5p, hsa-miR-200b-3p, hsa-miR-200c-3p, hsa-miR-203a-3p, hsa-miR-205-5p, hsa-miR-206, hsa-miR-208a-3p, hsa-miR-208b-3p, hsa-miR-20a-3p, hsa-miR-20b-3p, hsa-miR-21-3p, hsa-miR-2113, hsa-miR-212-3p, hsa-miR-212-5p, hsa-miR-216a-3p, hsa-miR-217-5p, hsa-miR-22-3p,
hsa-miR-224-3p, hsa-miR-224-5p, hsa-miR-2355-5p, hsa-miR-23a-3p, hsa-miR-23b-3p, hsa-miR-23c, hsa-miR-25-3p, hsa-miR-27a-3p, hsa-miR-27b-3p, hsa-miR-298, hsa-miR-299-3p, hsa-miR-29a-5p, hsa-miR-29b-2-5p, hsa-miR-300, hsa-miR-301a-3p, hsa-miR-301b-3p, hsa-miR-302a-3p, hsa-miR-302b-3p, hsa-miR-302c-3p, hsa-miR-302d-3p, hsa-miR-30a-3p, hsa-miR-30b-3p, hsa-miR-30c-1-3p, hsa-miR-30d-3p, hsa-miR-30e-3p,
hsa-miR-3118, hsa-miR-3125, hsa-miR-3133, hsa-miR-3143, hsa-miR-3163, hsa-miR-3171, hsa-miR-3174, hsa-miR-3180-3p, hsa-miR-3188, hsa-miR-32-3p, hsa-miR-320a-3p, hsa-miR-320b, hsa-miR-320c, hsa-miR-320d, hsa-miR-323b-3p, hsa-miR-324-3p, hsa-miR-328-3p, hsa-miR-329-3p, hsa-miR-338-3p, hsa-miR-340-3p, hsa-miR-340-5p, hsa-miR-342-3p, hsa-miR-346, hsa-miR-34a-3p, hsa-miR-34c-5p,
hsa-miR-3529-5p, hsa-miR-361-3p, hsa-miR-362-3p, hsa-miR-362-5p, hsa-miR-363-3p, hsa-miR-363-5p, hsa-miR-3666, hsa-miR-367-3p, hsa-miR-3681-3p, hsa-miR-369-3p, hsa-miR-370-3p, hsa-miR-373-3p, hsa-miR-374a-3p, hsa-miR-374b-3p, hsa-miR-377-3p, hsa-miR-378a-3p, hsa-miR-378b, hsa-miR-378c, hsa-miR-378d, hsa-miR-378e, hsa-miR-378f, hsa-miR-378h, hsa-miR-378i, hsa-miR-379-3p, hsa-miR-381-3p,
hsa-miR-409-5p, hsa-miR-410-3p, hsa-miR-412-3p, hsa-miR-422a, hsa-miR-423-5p, hsa-miR-424-5p, hsa-miR-425-5p, hsa-miR-4257, hsa-miR-4261, hsa-miR-4263, hsa-miR-4282, hsa-miR-4291, hsa-miR-4318, hsa-miR-4323, hsa-miR-4328, hsa-miR-433-3p, hsa-miR-4429, hsa-miR-448, hsa-miR-449a, hsa-miR-449b-3p, hsa-miR-452-3p, hsa-miR-454-3p, hsa-miR-466, hsa-miR-4676-3p, hsa-miR-483-3p,
hsa-miR-485-3p, hsa-miR-486-3p, hsa-miR-491-3p, hsa-miR-494-3p, hsa-miR-497-3p, hsa-miR-499a-3p, hsa-miR-503-3p, hsa-miR-504-5p, hsa-miR-513a-3p, hsa-miR-513b-5p, hsa-miR-518d-3p, hsa-miR-518e-3p, hsa-miR-518f-3p, hsa-miR-519a-3p, hsa-miR-519b-3p, hsa-miR-519c-3p, hsa-miR-520c-3p, hsa-miR-520d-3p, hsa-miR-520f-3p, hsa-miR-520g-3p, hsa-miR-520h, hsa-miR-522-3p, hsa-miR-523-3p, hsa-miR-524-3p, hsa-miR-526a-5p,
hsa-miR-532-3p, hsa-miR-543, hsa-miR-544a, hsa-miR-548a-3p, hsa-miR-548a-5p, hsa-miR-548b-3p, hsa-miR-548c-3p, hsa-miR-548d-3p, hsa-miR-548e-3p, hsa-miR-548f-3p, hsa-miR-548g-3p, hsa-miR-548i, hsa-miR-548j-5p, hsa-miR-548k, hsa-miR-548l, hsa-miR-548n, hsa-miR-548o-3p, hsa-miR-548t-5p, hsa-miR-548x-3p, hsa-miR-550a-3p, hsa-miR-551a, hsa-miR-551b-5p, hsa-miR-554, hsa-miR-559, hsa-miR-567,
hsa-miR-570-3p, hsa-miR-586, hsa-miR-590-3p, hsa-miR-600, hsa-miR-605-5p, hsa-miR-613, hsa-miR-615-3p, hsa-miR-616-3p, hsa-miR-618, hsa-miR-643, hsa-miR-652-3p, hsa-miR-655-3p, hsa-miR-656-3p, hsa-miR-668-3p, hsa-miR-6866-3p, hsa-miR-6884-5p, hsa-miR-7-1-3p, hsa-miR-7-2-3p, hsa-miR-744-3p, hsa-miR-762, hsa-miR-802, hsa-miR-877-3p, hsa-miR-888-3p, hsa-miR-890, hsa-miR-891b,
hsa-miR-892a, hsa-miR-892c-3p, hsa-miR-9-3p, hsa-miR-9-5p, hsa-miR-922, hsa-miR-92a-1-5p, hsa-miR-92b-3p, hsa-miR-93-3p, hsa-miR-936, hsa-miR-938, hsa-miR-96-5p

microRNA set: H3F3B
